Transcription factor: Spi1 (Spi-1 proto-oncogene) (part 6 of 11)
Species: Mus musculus
Database: UniBind robust binding sites
Method: ChIP-seq peaks with a well-placed motif match, within 1000 bases of a transcription start site; from most of the collection's experiments

Genes with a site, most supported first, continued:
ENSMUSG00000115270, Cma2, Htr2a, ENSMUSG00000068964, Ncald, ENSMUSG00000116294, Sstr3, Gm49513, 5031439G07Rik, Arf3, ENSMUSG00000090500, ENSMUSG00000087384, Gm31814, Gcsam, Rpl24, Gm28037, Chmp2b, Tmem50b, 1700048M11Rik, Dop1b, Psmg1, Get1, Mpc1, 1700010I14Rik, Zfp994,
Tap2, Gm9574, Cyp39a1, Gm19197, Nrtn, Gm7400, ENSMUSG00000117613, Mocos, Gypc, Ndufa2, Ik, ENSMUSG00000080779, Prelid3a, Mims1, ENSMUSG00000094281, ENSMUSG00000118280, Scgb1a1, Gm36930, Gm13393, Dolpp1, Gm32316, Lcn2, ENSMUSG00000085397, ENSMUSG00000084794, Ehd4,
AV039307, Ttbk2, Slc20a1, Snord110, ENSMUSG00000083879, Gm5535, ENSMUSG00000087536, Tomm34, B4galt5, ENSMUSG00000098535, Zfp512b, Rpl13-ps6, Gm25846, Bglap2, Gm22935, Mir190b, Gm42939, Gm42682, ENSMUSG00000089664, ENSMUSG00000106540, Nexn, Grin3a, Atp6v1g1, Cpt2, ENSMUSG00000028700,
ENSMUSG00000085517, Ubiad1, Mxra8os, Tmem243, Gm43680, Mxd4, Msantd1, Gm43815, Mthfd2l, ENSMUSG00000090030, Gm43592, Mblac1, ENSMUSG00000084469, Mad1l1, Usp42, Iqub, Or9a7, Igkv12-89, Igkc, Nagk, Gm44206, Il17ra, Gm43916, Clec2m, Klra3,
Ptprh, Zfp128, Ech1, Gm33989, Rras, Snord35a, Odad1, Tm2d3, Gm36633, Mesp2, Anpep, Fah, Gm44846, Or51d1, Gm44966, Gm44986, Ctf2, Cend1, Defb34, Armc6, Sugp2, Ccl17, Adgrg3, Adamts18, Ctu2,
2010007H06Rik, Pou2af3, Gm23407, Loxl1, Mei4, A330041J22Rik, Zic4, Gm29139, Gm37204, Trf, ENSMUSG00000118396, Mapkapk3, Gm42638, Gm14515, Las1l, Gpr174, Wmp, Rbm41, Gm8534, Stat4, Aox1, ENSMUSG00000094768, Gm29013, Bcl2, Gm26080,
Fcmr, Tnni1, Dusp12, Rps6kc1, Traf5, Gm26879, Gm47389, Prmt2, Krtap12-21, Gm48087, Cfap54, Gm33543, Hmga2, Gm36954, B3gnt2, 2310033P09Rik, ENSMUSG00000072898, Cenpv, Gm12294, ENSMUSG00000084708, Gm25835, Tnfsf13os, Eif5a, Appbp2, Appbp2os,
Dynll2, ENSMUSG00000082981, Hoxb2, Epop, Psmc3ip, Ddx42, Ccdc47, Sap30bp, C1qtnf1, Gm11747, Rbfox3, ENSMUSG00000085501, Cenpx, Lrrc45, Nkx2-1, Acot4, ENSMUSG00000113475, Acot6, Noxred1, ENSMUSG00000106595, H2bc3, H2ac5-ps, Gm33115, Kif13a, Zbed3,
Gm48139, Itga2, Gm35166, Trdd1, Gm48931, Zhx2, Ago2, Ly6i, Cenpm, Arid2, Nlrc3, Ufd1, ENSMUSG00000060811, Mir28a, Gtpbp8, Adamts1, ENSMUSG00000116947, Gm7043, Slc22a3, Jpt2, Cmtr1, Zbtb12, H2-M2, ENSMUSG00000073394, 4833418N02Rik,
Rbbp8, Npc1, Klhl14, 4930426D05Rik, Pcdhgb7, Gm15336, Gm32548, Mir6989, Ms4a4b, Gm9066, Bloc1s2, Pkd2l1, ENSMUSG00000086340, Zer1, Gm25215, Elp4, Immp1l, Gm38221, Actr5, Gm11453, Gm11455, Zbp1, Gm22795, ENSMUSG00000105481, Gm37488,
ENSMUSG00000065330, Rarres1, ENSMUSG00000037096, Gm15265, Gm43256, Cfap276, A730020M07Rik, ENSMUSG00000106515, Bach2, Tpm2, ENSMUSG00000043770, Tex48, Ifna15, ENSMUSG00000052767, Gpx7, Trabd2b, Nhsl3, Serinc2, ENSMUSG00000049410, ENSMUSG00000083404, Ca6, Tnip2, Nsun7, Gm42599, Mtf2,
ENSMUSG00000072769, Gm43364, Ksr2, Gm15546, Clip2, Lnx2, Mtus2, Asb4, Tspan33, Stmp1, Parp12, Gadd45a, Rybp, Lag3, Klrb1f, Mansc1, Plbd1, Sirt2, Spint2, Gm45442, 1700011C11Rik, Gm30459, Sytl2, Gm45153, Tmc5,
Gm22809, Gm16764, Timm44, Gm21769, Plpp5, Gm45366, Cilp2, Mir1668, Gm45666, Polr2c, Bbs9, Vps26b, Ncapd3, Ets1, Layn, Gm36948, Mthfs, Myl3, Gm14799, Syn1, ENSMUSG00000077309, Fam50a, Zmym3, ENSMUSG00000097083, Usp40,
Tmem163, Cxcr4, Il10, Rabif, Syt2, Hsd17b7, 3110045C21Rik, Or6k3, Enah, Rpl17-ps11, Gm37299, Grik2, ENSMUSG00000112710, Ppa1, Gm47574, Dot1l, Lingo3, Vezt, Gm49628, Gm48591, Gm12052, Dnah2, Senp3, Cdk5r1, Gm11430,
ENSMUSG00000077706, Gm29477, Hoxb1, Prpsap1, Cygb, Myadml2os, Dtnb, Gm20348, Arl4aos, Ralgapa1, ENSMUSG00000046747, C87198, Mdga2, Gm47053, Gm19951, Gm25622, Gpr141, Gm10790, Rpl17-ps6, Uimc1, Zfp346, Tgfbi, ENSMUSG00000052909, Cert1, Map3k1,
Chchd1, ENSMUSG00000097577, Arhgef40, Traj34, Traj33, Cbln3, Khnyn, Xkr6, Gm48299, Slain1, ENSMUSG00000093192, ENSMUSG00000115164, Nptxr, Mcat, ENSMUSG00000082277, Mir3618, Ece2, Gm46560, Gm15657, Zfp947, Pdpk1, Cyp4f37, Ltb, ENSMUSG00000092556, Slc25a27,
Gm50069, Galnt1, ENSMUSG00000118145, Gm26672, Pggt1b, Ppargc1b, ENSMUSG00000098462, Gm50276, Gm26644, Grin1, Dpp7, Stom, Cybrd1, Exd1, Shf, Mal, Atrn, ENSMUSG00000085566, Entpd6, Cdk5rap1, Sack1d, Gm37979, Gm38080, Gm2447, Gm26984,
Sv2a, Gm43190, Gm42938, Kcna2, Gm43853, Gm43542, Fnbp1l, Gm25501, Gm42998, Gm12366, Or13j1, Trim14, Gm16731, Gm12434, Mir1958, ENSMUSG00000092753, Snapc3, ENSMUSG00000081784, Gm25124, Ccdc163, Mmachc, ENSMUSG00000098491, Tmem234, Eif3i, Vamp3,
Mxra8, Acap3, Pusl1, Slc4a2, Gm10463, Nkx1-1, Afap1, Guf1, Gm43787, Mmab, Mvk, Gm15547, Zcchc8, Mphosph9, Mtrfr, Gm42838, Rasa4, Mir7036, Cops6, Spdye4b, Rbak, N4bp2l1, Gm42642, Gm4876, ENSMUSG00000087613,
5830405F06Rik, Trbv16, Gpnmb, 1700049E22Rik, Tamm41, Or13a1, Lrtm2, Gm44069, Ssc5d, Strn4, Irf2bp1, ENSMUSG00000108567, Rbm42, Fxyd7, Gm12766, Gm22203, Nkg7, A530021J07Rik, Apbb1, ENSMUSG00000099276, Trim72, Plekha1, ENSMUSG00000086108, Gm32540, Mcph1,
Tcim, Mtus1, Stox2, ENSMUSG00000110000, Gdf15, Pgpep1, Gm45286, Irx5, Ldhd, Gm22658, Mbd3l1, Gm18228, AW551984, Kmt2a, Mir6385, Igdcc3, Gm37660, Ooep, Tmem115, Hyal3, Apeh, Gpd1l, Vipr1, Otc, F8,
ENSMUSG00000081796, Tceal1, Snord87, Col19a1, Agfg1, ENSMUSG00000093782, ENSMUSG00000064414, Ngef, Kif1a, Thsd7b, ENSMUSG00000097448, Gm28501, Hnrnpu, Kif26b, Nvl, Wdr26, Gm38118, Gm37887, Gm48845, Gm47388, Ascc3, Ctnna3, Gm47976, Tpgs1, Pwwp3a,
Oaz1, Gm48435, Gm47726, Stac3, Coxfa4l2, ENSMUSG00000087291, Phykpl, Slc36a1, Aurkb, Epx, Cacna1g, Mir7235, Npepps, Arhgap23, Arf2, Mapt, Myadml2, Gm48511, ENSMUSG00000112950, ENSMUSG00000114150, Vrtn, Btbd7, Gm2800, ENSMUSG00000098709, Wdr20,
Siva1, Ighd1-1, ENSMUSG00000096074, H3c3, ENSMUSG00000114866, Smim13, ENSMUSG00000100071, ENSMUSG00000114681, Gm35333, Gm19095, Mir449a, Mir449b, ENSMUSG00000114789, ENSMUSG00000114875, Gm7106, ENSMUSG00000115767, Gm29015, Hmbox1, Ints9, Nkx2-6, ENSMUSG00000092499, Golph3, Gsdmcl2, Gm5960, Ly6a2,
Syngr1, Smim22, Gm11172, Gm49595, Gm20615, 2510009E07Rik, Lca5l, Gm50248, Rsph1, Tubb5, ENSMUSG00000117011, Akain1, ENSMUSG00000096988, Slc8a1, Rab27b, ENSMUSG00000097233, ENSMUSG00000043488, Neat1, Dnajc4, Mta2, Lrrc10b, Tmem216, Gm32256, Pabir1, Gm46644,
ENSMUSG00000118236, Gm13261, ENSMUSG00000087595, Med27, ENSMUSG00000089597, Swi5, Or5c1, Nr1h3, Mapk8ip1, ENSMUSG00000085110, ENSMUSG00000081010, Gm29010, ENSMUSG00000081450, ENSMUSG00000082318, Dsn1, Ctnnbl1, A730032A03Rik, Eya2, Pard6b, Gm38066, ENSMUSG00000102677, Gm35584, ENSMUSG00000078684, Mllt11, H3c13,
Gm27024, Gm43387, ENSMUSG00000105116, Gm42525, Gm43355, Gbp5, Bach2os, ENSMUSG00000084710, Mup-ps18, Cdcp2, Ccdc30, Ctps1, Nkain1, Miip, Agtrap, Gm13206, Abcb1b, Gm5106, Klhl7, Preb, Slc30a3, Hs3st1, Gm43180, Gm43794, Nipal1,
ENSMUSG00000107272, Epha5, Dck, ENSMUSG00000104955, ENSMUSG00000090146, Hpse, Gm43545, Btbd8, Tmem271rt, A630023P12Rik, ENSMUSG00000094377, Papolb, Gng11, Akr1b8, Trbv20, Fam13a, Gm25054, Tead4, Clec1a, Rasl2-9, Foxa3, Nfkbib, Zfp568, Zfp146, Bcat2,
Ccdc89, Gm44648, ENSMUSG00000109756, Wee1, Bmal1, Gm44663, Chst15, Dhx32, Fank1, Prr33, ENSMUSG00000108977, Snapc2, Tll1, Cacna1a, Clmb, Slc7a5, Drc12, ENSMUSG00000110773, Scaper, Rpp25, Mindy2, ENSMUSG00000062933, Cep70, Gm38327, 5830418P13Rik,
Gm47328, Hemk1, Gm47950, AA414768, Or5bh3, Slc10a3, Gm14813, ENSMUSG00000098262, ENSMUSG00000098825, Zdhhc15, Cstf2, Armcx5, A230072E10Rik, Gm22023, B3gat2, ENSMUSG00000089767, Npas2, Coq10b, ENSMUSG00000103030, Cyp20a1, Plekhm3, Gm16582, Retreg2, Gm15369, Gm15374,
Ramp1, Rab3gap1, Gm29488, ENSMUSG00000084532, ENSMUSG00000058622, 1700112H15Rik, Vash2, Mir205hg, Gm47634, Calhm6, ENSMUSG00000111876, Cd164, Gm48671, Gm48123, Gm32468, Gm48126, Mrpl42, Lrrc10, Gm36208, Ikzf4, Gm26876, Or9r7, 4932414J04Rik, Gm12103, Timd2,
ENSMUSG00000087347, H2bc27, Ccdc42os, Gm40193, Sez6, Trim37, Gm11491, Gm11505, Pnpo, Jpt1, Chmp6, Pde6g, ENSMUSG00000099250, ENSMUSG00000105145, ENSMUSG00000105398, 9430078K24Rik, S2bpcox16, Synj2bp, Gm17191, ENSMUSG00000091947, Mir203, Crip1, Ighv8-3, 2810429I04Rik, ENSMUSG00000077971,
Trgv3, H4c2, ENSMUSG00000075029, Gm6049, 4921517D22Rik, Tert, Serf1, ENSMUSG00000097022, Trav14d-3-dv8, Gm49009, Mtrf1, Cln5, 1810049J17Rik, Ly6g, Zc3h3, Mb, ENSMUSG00000118456, Gm49443, Glis2, Coro7, 2510002D24Rik, Gm28539, 9230117E06Rik, Mb21d2, ENSMUSG00000081404,
Gm49733, ENSMUSG00000094020, Gm37311, Gm15426, Prss29, Hsd17b8, ENSMUSG00000092317, Zfp318, ENSMUSG00000081492, ENSMUSG00000091561, Mir6361, Gm38182, ENSMUSG00000097593, Gm50309, Ppp1ca, Gm50251, ENSMUSG00000109007, Ptar1, Dmrt3, Pdlim1, Gm50334, ENSMUSG00000067063, Prkcq, Gm37520, Hacd1,
Gm13320, ENSMUSG00000083070, 4921504E06Rik, Cysrt1, ENSMUSG00000083043, ENSMUSG00000085491, Golga2, Snora65, Rab14, Spc25, ENSMUSG00000085439, ENSMUSG00000084574, Frzb, Phgr1, Chp1, Stard7, ENSMUSG00000103957, Lrrn4, Ankef1, Gm28450, Phf20, Sall4, Prelid3b, ENSMUSG00000080590, Arl14,
Sfrp2, Muc1, Cd101, Gm15399, Papss1, Adh5, Clca4b, Mir3471-2, Ubxn2b, Tesk1, Fbxo10, Anks6, Gng10, Rps18-ps1, 9530080O11Rik, Tie1, Lck, Atp5if1, Gm12999, Rcan3, Pla2g5, Angptl7, Tas1r1, Cdk6, ENSMUSG00000106294,
ENSMUSG00000073152, Paxip1, Ppp2r2c, Gm43323, 1700063O14Rik, Gm43855, ENSMUSG00000096243, ENSMUSG00000087336, Ccdc62, Snrnp35, Cyp3a61-ps1, Gm43703, Sdhaf3, Gm26774, Gm5300, Gm24536, Gm13725, ENSMUSG00000104030, Gm13857, Luc7l2, Cycs, 5430402O13Rik, Ndnf, Timcc, Gm44123,
Gm5316, Ptms, ENSMUSG00000065765, Gm16186, Gm44270, Gm21814, ENSMUSG00000108761, Zfp607b, Gm22177, Usp35, Arhgef17, Or5p50, Xylt1, ENSMUSG00000108578, Zfp703, Wrn, ENSMUSG00000111594, Gm11034, Klf2, Rasd2, Zfp423, Gm15889, Ces4a, Exoc3l, Mtss2,
Ddx19b, Hsd17b2, Gm15898, 4930567H12Rik, Kirrel3, Gm47542, Slc37a4, Gm7395, Tmod2, LOC118567730, Gm47427, ENSMUSG00000085168, Tex264, Pcyt1b, Gm14912, Prdx4, Gm24723, Cracdl, Slc40a1, Chpf, Mogat1, Gm45908, Gm28375, Neu2, Pask,
Ppp1r7, ENSMUSG00000103594, Lamc2, Gm7430, Rxrg, Slamf7, Gm38050, Mtarc1, Tgfb2, Gm29491, ENSMUSG00000100872, Cd46, ENSMUSG00000082247, Syne1, Myct1, Gm21321, Gm47867, Zbtb24, ENSMUSG00000093406, Pttg1ip, ENSMUSG00000065691, Cnn2, Irak3, Inhbe, Gm23241,
Mir7651, ENSMUSG00000072847, ENSMUSG00000055134, Gm12316, ENSMUSG00000085235, Gm11496, ENSMUSG00000099630, Card14, Notum, Kif3c, Ldah, Gm24922, Lrrc9, Gm47765, Gm47447, Gm8634, Mir382, H4c4, Aldh5a1, ENSMUSG00000086448, Tspan17, ENSMUSG00000102282, Zfp367, Gm17160, Mier3,
Dusp13b, Gdf2, Gm15222, Gm10371, Gm49132, ENSMUSG00000115790, Rnase10, Tmem253, Trav1, Trav14-1, Mcpt-ps1, Nudt15, ENSMUSG00000115637, Fbxl3, ENSMUSG00000115548, Gm9395, Zfp622, ENSMUSG00000115161, Ankrd33b, Erich5, ENSMUSG00000097232, ENSMUSG00000115657, Gm15943, Eef1d, Tigd5,
Scube1, Endou, Igfbp6, Gm49508, ENSMUSG00000095834, Gm9961, Gm15651, Rfc4, ENSMUSG00000116733, Gpr156, Mas1, Prss21, Lmf1, Dusp1, Cuta, Zfp811, Gm26693, Btnl1, Gm16181, Prickle4, Gm18738, Dpy30, ENSMUSG00000117442, Nrg2, 1700034E13Rik,
ENSMUSG00000098986, Rab3il1, D930032P07Rik, Gm23113, Hps1, Tlx1, B230217O12Rik, Gm38386, Gm38287, Plpp7, ENSMUSG00000105046, Arhgap15os, Gm13590, Fjx1, Haus2, Lrrc57, Mrps5, Zfp661, Mrps26, 4930473A02Rik, Adissp, ENSMUSG00000087405, Slc24a3, Ralgapa2, Zfp345,
Pofut1, Ptgis, Pag1, ENSMUSG00000085625, Mex3a, Magi3, Gm11929, ENSMUSG00000099252, Slc44a1, Gm12477, Gm12682, ENSMUSG00000083957, Ppih, Map7d1, Pum1, ENSMUSG00000087451, Ubxn11, Tmem50a, Gm12982, ENSMUSG00000085002, Otud3, Iffo2, Rbks, ENSMUSG00000081618, ENSMUSG00000085166,
Bloc1s4, Gm43701, Gm24524, Gm19620, Gm36793, Gm26519, Gm26696, Pon2, 4930599N23Rik, Trpv5, Or2f1, Gm44034, Zfp956, Krabd3, Gm16630, ENSMUSG00000118645, Gm45145, Zxdc, Tmf1, Cecr2, Gm44132, Lrrc23, Gm44067, Klra13-ps, Gm22362,
Ybx3, Ppp5c, Dedd2, Fbxo17, Zfp420, Zfp939, ENSMUSG00000046372, Ntf5, ENSMUSG00000110060, Htatip2, Tubgcp5, B430319F04Rik, ENSMUSG00000101755, Rras2, Slc5a11, Lat, Paox, Fadd, ENSMUSG00000087876, F7, Ido1, Purg, Gm26978, ENSMUSG00000085445, Gm45483,
Mir6769b, ENSMUSG00000092818, Tubb3, Gm11168, Mmp8, Kcnj1, ENSMUSG00000111511, Sc5d, Hyou1, ENSMUSG00000111088, Cxcr5, Pou2af1, Gm17231, Rab6b, Nckipsd, Mid1ip1, Septin6, Stk26, ENSMUSG00000083327, ENSMUSG00000064574, Armcx1, Cltrn, Gm29570, Gm5099, Tmeff2,
Mir7681, Gm36986, ENSMUSG00000100811, ENSMUSG00000094050, Tmbim1, Gm36999, Espnl, Gm17090, B230216N24Rik, Serpinb7, Gm28358, Etnk2, Gm37671, Colgalt2, Cacna1e, ENSMUSG00000103771, Zbtb37, Gas5, Gm37184, Sccpdh, Gm38169, Shprh, Duxf3, Srgn, Ccar1,
Glipr1l3, Tbc1d15, Frs2, Rassf3, Lrig3, Nab2, Nefh, Gm12042, Pnpt1, Gm12137, Snord95, ENSMUSG00000080487, Sowaha, ENSMUSG00000054450, Kcnab3, Spns2, Liat1, ENSMUSG00000055072, Rnf43, Dlx4, Hoxb5os, Gm11594, Mpp2, Gm11661, Tcam1,
Slc25a10, Tbcd, Gm48137, Six4, ENSMUSG00000112701, Gm47139, Ighv1-8, Ighv1-78, Net1, Klf6, Gm48491, 1110046J04Rik, Gm48056, Tfap2a, Zfp808, Fbp1, ENSMUSG00000114689, Ptcd2, Mrps27, ENSMUSG00000114332, Sgtb, ENSMUSG00000093334, Gm15287, ENSMUSG00000098542, Hacl1,
Gm49387, ENSMUSG00000086124, Gm26328, Sacs, Kctd4, ENSMUSG00000115512, Slain1os, Gm49215, Gm19303, Ccn3, Anxa13, Gm2682, Tg, Gpr20, ENSMUSG00000089396, Cdc42ep1, Cerk, Gm22818, Prph, Gm27209, Mefv, ENSMUSG00000080485, ENSMUSG00000083579, AA914427, Fgf12,
Opa1, 1700022E09Rik, Nrip1, Gm49928, Map3k4, 4732491K20Rik, Brpf3, Gm49864, Trp53cor1, H2-Aa, Msh5, AY702103, Efna5, Gm50028, Pkdcc, Abcg8, Adcyap1, Mettl4, 2700099C18Rik, Gm50060, Iws1, 3222401L13Rik, Spry4, ENSMUSG00000118257, Sncaip,
Gm50227, Siglec15, Rpp30, Sema4g, ENSMUSG00000118127, ENSMUSG00000053117, Nanos1, ENSMUSG00000085716, Gm37766, Cstad, Pip5kl1, ENSMUSG00000075405, ENSMUSG00000084101, Gm13684, Timm10, Or4c120, Mir6999, 4631405J19Rik, Ccdc9b, Tyro3, Golm2, Gm14019, Gm10762, 1700003F12Rik, ENSMUSG00000109877,
Rbl1, Cse1l, Ca2, Noct, Gm37229, Selenot, ENSMUSG00000103641, Gm412, Gm23484, Ivl, Ankrd34a, Pex11b, Kcna3, Gm12524, Elapor1, Clca1, Gm16325, Tox, Spag8, Elp1, Abitram, ENSMUSG00000085654, Mysm1, ENSMUSG00000086251, Gm12830,
Dmap1, Gm12844, Dlgap3, Gja4, Atp13a2, Fv1, Hes3, Nphp4, Megf6, Gm37090, ENSMUSG00000106658, Tbc1d19, ENSMUSG00000100911, ENSMUSG00000105251, Gm20121, Rufy3, Parm1, ENSMUSG00000090728, Cux2, Gm43482, Caln1, Gm36266, Fam20c, Gm42502, Rpl21,
Ica1, Zc3hav1l, Trbv17, ENSMUSG00000085412, Il23r, Igkv12-98, Igkv8-27, Ppp4r2, Gm16433, Slc6a1, Erc1, Pex5, Chd4, Mir7045, Scnn1a, Gm10693, ENSMUSG00000074355, Bcam, Gm26600, Pinlyp, Xrcc1, Spred3, Gm12758, Zfp788, Gm5331,
Fam169b, ENSMUSG00000108570, Arnt2, Stim1, Ctr9, ENSMUSG00000053358, Ifitm1, Muc6, ENSMUSG00000109936, Zfp358, Fcor, Gm39121, Gm45592, Gm50479, ENSMUSG00000109977, Snx25, Gm45242, Pgls, Gm45435, Gm22305, Mt2, Hsd11b2, Mir7077, ENSMUSG00000097702, Piezo1,
Gm47564, Hephl1, Med17, Pate10, Gm48529, A830035O19Rik, Gm47544, ENSMUSG00000088988, Megf11, Gm23428, Gm10642, ENSMUSG00000090724, Gm39384, Tbc1d2b, Foxl2, Foxl2os, Ppp2r3a, Gpr62, Gm47875, ENSMUSG00000111532, ENSMUSG00000082356, Pja1, Itm2a, Tcf24, Ankrd39,
Ptprn, Tmem198, Sp110, Gm16094, Pde6d, Gm15373, Ugt1a1, ENSMUSG00000100253, Gm26446, Slco4c1, Gm38026, Rgs2, Gm25460, Shcbp1l, Sdhc, Vangl2, ENSMUSG00000092085, 5033404E19Rik, B230208H11Rik, Gm47703, Mtfr2, Cenpw, LOC100504180, Oit3, Gm20625,
Prf1, Gm26479, Adora2a, Gm48195, Slc39a5, Nipsnap1, Gm12034, Asb3, Fbxw11, Fbll1, Gm12185, Carinh, Zfp286, ENSMUSG00000085113, ENSMUSG00000089599, 9230020A06Rik, Ankrd13b, Trp53i13, Rasl10b, Tubd1, Rps6kb1, Gm11478, Or4d2b, Erln, Gm28192,
Gm23826, Serpina3a, ENSMUSG00000103898, Stard3nl, Gm42683, ENSMUSG00000113313, Mrs2, Gm47711, Zfp759, ENSMUSG00000025450, Top2b, Pofut4, Ap3m1, Or11g24, Trav15-1-dv6-1, Cdh24, Gm17606, Cab39l, Setdb2, C1qtnf9, Cog3, Tdrd3, Acod1, Ccdc152, Sub1,
Mtmr12, ENSMUSG00000115840, Gm48961, Eif3e, Dennd3, Polr2f, 1700088E04Rik, ENSMUSG00000115699, Slc38a4, Slc4a8, Acvr1b, Atp5mc2, Mrtfb, Cdc45, Map6d1, ENSMUSG00000116913, Ephb3, Senp5, Rnf168, Gm25079, Csta2, ENSMUSG00000079595, Or5ac20, Mrap, ENSMUSG00000089814,
Gm49643, ENSMUSG00000117000, Serac1, Gtf2h5, Thbs2, ENSMUSG00000076137, Tsc2, Nthl1, Taf11, Fance, Tead3, Btbd9, Gm50240, Pfdn6, Gm49834, Cyp1b1, Calm2, 1700116H05Rik, Eif3j2, ENSMUSG00000093208, ENSMUSG00000098974, Fkbp2, 9830166K06Rik, Ganab, Glyat,
Sephs1, Ubac1, Surf2, Surf1, Olfm1, Fnbp1, Or1af1, Scai, Rapgef4, ENSMUSG00000104570, Gm37004, ENSMUSG00000081801, Or9g10, Mir7001, Rag2, Slc28a2b, ENSMUSG00000085797, Prom2, Ap5s1, Nanp, Snx16, ENSMUSG00000092891, Proser1, Gm37719, Gm25919,
Gm37575, S100a9, Mir6481, Igsf3, Rhoc, Gm19243, Ccne2, Epha7, Cfap206, Nr4a3, Tmem245, Ror1, Faah, Rhbdl2, Trim62, Ubxn10, Arhgef19, Gm16188, Rpl22, Ccdc27, Gm15733, Pmpcb, Gm43386, Hadha, Hadhb,
Gm42564, ENSMUSG00000085363, Ythdc1, Gm19619, Slc10a6, Mir5619, ENSMUSG00000081798, Ephx4, Gm42902, Gm43335, Ung, ENSMUSG00000104872, Tmed2, Dtx2, Sdk1, Fscn1, Spdye4a, Tecpr1, Gm43267, ENSMUSG00000107037, Gm8428, Ccdc136, ENSMUSG00000099073, Gm44296, Copg2,
Gm43295, ENSMUSG00000108117, Hk2, Tmem43, Chchd4, Gm38404, Cdkn1b, Caprin2, Zfp954, Ap2s1, Gm25922, Fuz, Kctd21, Alg8, Bcl7c, Bckdk, Gm37235, Prr36, Gm33326, ENSMUSG00000098322, ENSMUSG00000086190, ENSMUSG00000109523, Ndufb7, Zfp791, Gm24781,
Arl2bp, 4933408N05Rik, ENSMUSG00000090217, Gcsh, Mbtps1, Crispld2, Gm45743, Rhou, Galnt2, Gm25791, Gm24455, Gm24299, ENSMUSG00000106649, Dpy19l1, St14, Gm37474, Dcps, Gm40518, Tex12, Nrg4, Skor1, Pclaf, Gm28182, Gm26082, Gm37805,
Mras, Gm47050, Snrk, Hdac6, Uba1, F9, Nhsl2, Uprt, Rab9, Mybl1, Gm28980, Gm38010, Gm37676, Gm37120, Gm38140, Gm37124, ENSMUSG00000103850, Soat1, Olfml2b, Camk1g, ENSMUSG00000092051, ENSMUSG00000097295, Gm47830, Ptprk, Ccn6,
D030045P18Rik, Gm47641, Man1a, Gm47531, Gm47078, Atp5f1d, Apc2, Mir6912, Gm10778, Ifngas1, Os9, Abca13, ENSMUSG00000083761, Rps27a, Clhc1, Erlec1, Sparc, Slc16a11, Bcl6b, Ncbp3, Trpv3, Or1e1, Doc2b, Aatf, Coil,
Ankrd40, Krtap2-4, Rdm1, C1ql1, Wipi1, Abca8b, Gm11738, Dus1l, ENSMUSG00000086835, Gm24296, Mbip, Ism2, ENSMUSG00000113396, Ighv1-5, ENSMUSG00000098357, ENSMUSG00000113633, Gm18259, H2ac14-ps, ENSMUSG00000105238, H2bc14, ENSMUSG00000079064, D930007J09Rik, Serpinb1a, Ripk1, Gm40916,
Fam8a1, ENSMUSG00000113887, Irx2, ENSMUSG00000093587, ENSMUSG00000050334, Gm3248, Slmap, Gm49308, ENSMUSG00000090459, Slc39a2, Dad1, Gm22498, Gm48906, ENSMUSG00000087652, Clu, Rbm26, Ttc33, 1700084J12Rik, Phf20l1, Lgals1, Gm4217, Mir688, Hoxc9, Adcy9, Hic2,
Gm49573, Gnb1l, Rtl10, Camk2n2, ENSMUSG00000116580, Tmem44, Mylk, Sec22a, Pcnp, ENSMUSG00000093149, D16Ertd472e, Jam2, Pigp, Gm26595, Rnaset2b, Gm49721, Flywch1, Fahd1, Mcrip2, Nme4, Gm16580, Slc26a8, H2-Eb1, Egfl8, Cfb,
1600014C23Rik, ENSMUSG00000117287, Gm9586, Rab31, Capn13, Gm31328, Spast, Abcg5, ENSMUSG00000094334, Cdc25c, ENSMUSG00000097755, Pfdn1, Mcc, Gm19500, Gm50424, ENSMUSG00000088143, Gm31265, ENSMUSG00000117966, Ehbp1l1, ENSMUSG00000098543, Vps51, Polr2g, Ahnak, Ms4a18, Ms4a8a,
Patl1, ENSMUSG00000092250, Pcgf6, Gm50100, Afap1l2, Mir3086, Grk5, Bmi1, Surf6, Sardh, Pkp4, ENSMUSG00000086578, Mettl8, Gm22501, Snx5, Mgme1, Adig, Zfas1, ENSMUSG00000098430, Gm11476, ENSMUSG00000085411, Tshz2, ENSMUSG00000102215, Gm37784, Ecm1,
Rpl21-ps11, Tent5c, ENSMUSG00000106426, Plppr4, Pitx2, ENSMUSG00000105325, Decr1, Gm12425, ENSMUSG00000094948, Lrrc42, Eri3, Rragc, Gm12905, Snora16a, ENSMUSG00000105911, Tex46, Gm12986, Gm22180, Pramel5, Thap3, Gm43312, Sorcs2, ENSMUSG00000107259, Igfbp7, Abraxas1,
Gm43514, Gm26953, Alkbh2, Vps33a, Clip1, Gm42425, Gm50473, ENSMUSG00000080473, Por, Pvrig, Opn1sw, Kcp, ENSMUSG00000097137, Gm43154, Bpgm, Tas2r144, Hottip, ENSMUSG00000098484, ENSMUSG00000099173, Igkv10-94, Cd8b1, Smyd1, Cfap92, Mcm2, Chl1,
Il5ra, Gm43912, Pparg, Marchf8, Gm44957, Zfp239, Gm43971, C1rb, Mir141, Gm29008, Gm45869, Gm18995, ENSMUSG00000107557, Kcnj8, Bhlhe41, Sspn, Rdh13, Npas1, Gm44698, B3gnt8, Coq8b, Gm10648, Tbcb, Polr2i, Prodh2,
Rgs9bp, Gm23585, Mrps11, Mrpl46, 4933430H16Rik, Kctd14, Gm24846, Sox6, Gm15774, Gm44740, Gm44855, Gm25735, ENSMUSG00000109225, Dmbt1, Syt8, Mrgpre, ENSMUSG00000081517, Mfap3l, ENSMUSG00000109930, ENSMUSG00000089305, Tmem192, Gm9755, Klhl26, Rab3a, Or2z9,
Slc38a7, Zdhhc7, A130014A01Rik, Gm45834, Gm20406, Gm38092, Pgr, Gm47051, Shfl, Gm37082, Gm25630, Gm48710, Tnfaip8l3, Tmem266, Gm37983, Gm48677, Gsta2, Trim43a, Gm22720, Rad54l2, Gm4668, ENSMUSG00000111720, Zfp92, Gm26726, Igbp1,
Foxo4, Gm14882, Asb11, Gm5523, Mir5103, ENSMUSG00000102336, ENSMUSG00000086064, Eif5b, Txndc9, Fhl2, Gm37536, Bmpr2, ENSMUSG00000088973, ENSMUSG00000100190, Gli2, Gpr39, Arl8a, Gm26781, Cryzl2, Kifap3, Mndal, ENSMUSG00000084749, Atf3, Rd3, Gm48097,
Gm48697, Clvs2, Gm26564, Marcks, Gm47927, Pcbd1, Rab36, Pcnt, Rrp1, Apba3, Mrpl54, Gm16105, Gm25657, Gm48372, ENSMUSG00000065889, Ebf1, Gm12187, Scgb3a1, Grm6, Zfp692, Nt5m, Mir5100, Gm12281, Ccdc42, ENSMUSG00000076232,
ENSMUSG00000082983, Rflnb, Traf4, Gm11199, Mir193a, Tspoap1, Tmem92, Nxph3, Osbpl7, Gm11574, Krtap4-26, Map3k14, ENSMUSG00000078635, ENSMUSG00000085072, Smim5, Dcxr, Gm11771, Adam17, Gm49586, Gm34047, ENSMUSG00000113898, Sgpp1, Zdhhc22, Gm21051, Gm48015,
Gm47207, Rcor1, ENSMUSG00000104593, Idi1, Gm48574, ENSMUSG00000113432, Or2b2, H1f5, Agtr1a, Gm48763, Ofcc1, Tmem14c, Dtnbp1, Fam120a, Ctla2a, Gm49391, Mir9-2, ENSMUSG00000102969, Otp, Gzma, Gm17509, ENSMUSG00000094634, Slc4a7, Kcnk5, E330034G19Rik,
ENSMUSG00000057606, Gm15765, Gm18811, Gm48940, Trav13-5, Trdv2-2, Gm43647, Dhrs4, Pspc1, Gm49298, Gm48433, Fndc3a, ENSMUSG00000092834, Gm49113, Stk3, BC048602, ENSMUSG00000093021, Pvt1, ENSMUSG00000098998, ENSMUSG00000116413, ENSMUSG00000068226, Mir6955, Sack1f, n-R5s41, Cyp2d22,
Adamts20, Or11m3, Gtsf1, Snn, ENSMUSG00000096434, ENSMUSG00000082485, ENSMUSG00000085783, Gm15965, Ezr, Vmn1r-ps144, Hcfc1r1, Thoc6, Cpne5, H2-DMb1, 2310061I04Rik, C3, Gm29199, Mzb1, Megf10, Iigp1, ENSMUSG00000094153, Cpt1a, Sf3b2, Gm50203, ENSMUSG00000117807,
Cst6, Syvn1, AW112010, Zfand5, Gm50130, Atad1, Pdzd7, Suv39h2, Sec61a2, ENSMUSG00000085818, Nup188, Uck1, Ndufa8, Or1l4, ENSMUSG00000098367, ENSMUSG00000099117, ENSMUSG00000098320, 1700057H21Rik, Ccdc148, Gad1, Gad1os, ENSMUSG00000100303, Prdm11, Gm13889, Wt1,
Wt1os, ENSMUSG00000081662, ENSMUSG00000083014, Mir499, Ncoa5, Ncoa3, Gm11464, Atp9a, ENSMUSG00000087442, Ralyl, ENSMUSG00000103643, Gm42898, Veph1, Gm37493, Cd1d2, Prcc, ENSMUSG00000097280, Chrnb2, S100a10, Lingo4, ENSMUSG00000105522, Lrig2, Synpo2, Camk2d, Gm37228,
Adh1, Ifi44, Gm23860, Gm11852, Pigo, Gm12801, Dhcr24, ENSMUSG00000094267, Lrp8, Cc2d1b, Gm12959, Zmym4, Mir8119, Zdhhc18, Zfp593, Pdik1l, Pla2g2d, Akr7a5, Slc66a1, Cplane2, Spen, Tnfrsf8, Gm6745, Gm43611, Ppp1cb,
Otop1, Gm42429, Shisa3, ENSMUSG00000106947, Gm19610, ENSMUSG00000045238, ENSMUSG00000104904, Zfp1007, Chek2, Hscb, Mir7031, Anapc5, Gm43797, Septin14, Auts2, Cldn4, Styxl1, Mdh2, Myl10, ENSMUSG00000092402, Gm16122, Chst12, ENSMUSG00000107271, Gm20488, Umad1,
ENSMUSG00000044867, Gm26289, ENSMUSG00000108236, Vopp1, Prdm5, ENSMUSG00000085689, Foxi3, Vax2os, Mir200c, ENSMUSG00000055818, Gm44078, Olr1, Fam234b, ENSMUSG00000087904, Gm45367, Calm3, Nectin2, Zfp93, Zfp526, Bckdha, Exosc5, 2200002D01Rik, Gm44632, Gpatch1, Ankrd27,
Emc10, Garin5a, ENSMUSG00000109111, Lin7b, Gm45210, Gm45793, Gm15414, Or52i2, Or5p51, Gm25217, ENSMUSG00000089631, ENSMUSG00000088660, Mir762, Tgfb1i1, Glrx3, Slc25a15, Gpat4, ENSMUSG00000103925, Gm45864, Fbxw9, A230103J11Rik, ENSMUSG00000110489, Pkd1l2, Gm15684, Elof1,
ENSMUSG00000111856, Gm27240, Ift46, 4930550C14Rik, Hexa, Gm27255, ENSMUSG00000088908, Atr, 1700065D16Rik, ENSMUSG00000100522, Gm3081, Gm35454, Slc6a20a, Gm17200, Ccr1, Flicr, Xlr, Mtmr1, Mir7091, Gspt2, Gm15077, Gpr143, Gm15202, Gm15203, ENSMUSG00000102706,
Gm29520, Gm28659, Trpa1, Kcnq5, Tbc1d8, ENSMUSG00000100236, Ica1l, ENSMUSG00000083064, Dhx9, Gm37981, Batf3, ENSMUSG00000110938, Themis, Gm48670, Slc35f1, Gatd3a, Izumo4, Jsrp1, Zfr2, Ascl1, Gm31592, Mir7211, Mir6412, Gm47200, Nxph4,
Smarcc2, Mir8105, Gm11951, Otx1, Sanbr, ENSMUSG00000083655, ENSMUSG00000085853, Gm5431, Zcchc10, Tmem11, Rnf227, Cxcl16, Zmynd15, Gm12317, Wscd1, Gm10277, Rpl23a, ENSMUSG00000065676, Bltp2, Slc35b1, B4galnt2, Hoxb9, Cwc25, ENSMUSG00000086347, Mpp3,
Sppl2c, Bptf, A930037H05Rik, Sdc1, ENSMUSG00000096940, E2f6, Polr1f, ENSMUSG00000113228, Atl1, Map4k5, Gm17194, Esrrb, ENSMUSG00000098423, ENSMUSG00000088403, Gm26839, Serpina3j, Serpina3l-ps, ENSMUSG00000106599, Abt1, Mboat1, Ly86, Gm47683, Cd83, Gm58342, ENSMUSG00000078915,
Susd3, S1pr3, Trappc13, Trim23, Shld3, Emb, Gm50467, Itih1, ENSMUSG00000077797, Gm24916, Nrg3, Mir5131, Trav16, Trdv4, Traj38, Traj37, Gm15932, ENSMUSG00000087941, Gm22218, 1700129C05Rik, Slitrk5, Gm10389, Cdh6, Gm48956, Gm49267,
ENSMUSG00000084738, Gm15940, Tyw2, Zftraf1, Cimip4, ENSMUSG00000115854, ENSMUSG00000116125, ENSMUSG00000116409, Trmu, Gm49548, Nckap5l, Itga5, ENSMUSG00000008658, Pmm2, Tmem186, Txndc11, E130310I04Rik, Poglut1, Gm2477, Gm49727, ENSMUSG00000116589, BC002059, Zfp213, Gm16005, Mir6971,
Hsp90ab1, Rpl36, Gm25344, ENSMUSG00000114492, Spdyaos, Gm38109, Gm50065, Gm49970, Srp19, Sil1, Gm18371, Mir5107, Mapk4, Gm9925, ENSMUSG00000117739, Carns1, Ltbp3, Gm37376, Gm45115, Ak3, Mir3970, Pax2, Gm50317, Npdc1, Qsox2,
Dolk, Tanc1, Dcaf17, Gm37243, 4930440I19Rik, Cd44, Rcn1, ENSMUSG00000081056, Slc24a5, Rrbp1, Psmf1, Ahcy, Hnf4aos, ENSMUSG00000086179, Kcng1, Ppp1r3d, Fam217b, ENSMUSG00000074507, Fabp12, Gm42608, Med12l, Sucnr1, Glmp, Smg5, Gon4l,
Kcnn3, Gm55835, Gm42578, Gm22027, ENSMUSG00000105659, Slc25a54, ENSMUSG00000105638, ENSMUSG00000104888, Fam241a, 4930482G09Rik, Fam110b, Gm12371, Cntfr, Frem1, Itgb3bp, Gm12802, Gm12743, Snord38a, Scmh1, Col9a2, ENSMUSG00000094359, Cela2a, Gm13096, 9430015G10Rik, Isg15,
ENSMUSG00000086528, Crot, ENSMUSG00000099209, Gnai1, Abcb8, Tmub1, ENSMUSG00000105858, Trim54, Mrfap1, Gm42555, Pi4k2b, ENSMUSG00000097640, Gm43281, Gm6116, Gm43510, Hfm1, C330018A13Rik, Dtx1, Rcc1l, Abhd11, Prkar1b, Gm23995, Hepacam2, Rpa3, Gm45062,
ENSMUSG00000092956, ENSMUSG00000085321, Slc23a4, Dgki, Vmn1r26, Igkv4-65, Mogs, Slc4a5, Stambp, Gm44386, Gp9, ENSMUSG00000087317, Gm6227, Gm4651, Tuba8, ENSMUSG00000107898, Gm44828, Gm44428, Gm43913, Mzf1, Zfp607a, Upk1a, Dmkn, ENSMUSG00000097750, Klk1b18-ps,
Tead2, Slc6a16, Fut1, Gm45737, Gm44977, Mfge8, Ttll13, Gm45221, Gm8667, Far1os, Gm34225, Or12j3, Gm19094, Saxo5, Tgfbr3l, Kbtbd11, Atp7b, Alg11, ENSMUSG00000110036, Gm15634, ENSMUSG00000110249, Gm25275, Nanos3, Mylk3, Gm7418,
Setd6, Carmil2, Pskh1, Chst4, Clec3a, Gm20694, Nxpe2, Gm15563, Gm22145, Gm19299, Ddx43, ENSMUSG00000111839, Minar1, ENSMUSG00000086296, Gm23595, Slc25a38, Gm23323, Pim2, Slc35a2, Tceal9, BC065397, Gucy2f, Gm25429, ENSMUSG00000087340, Ddx3y
